regulation of protein kinase activity (GO:0045859)
Drosophila melanogaster, FlyEnrichr library GO Biological Process GeneRIF

Set type: genes linked to the term through PubMed papers that mention both

Genes (19):
Acam, AMPKalpha, Atg9, bsk, CG12744, chic, ey, fkh, hpo, Ilp2, Jarid2, Lkb1, ncd, PKD, Pkn, POSH, Rok, mTor, yki
